stereocilium
Homo sapiens, Gene Ontology annotations

An actin-based protrusion from the apical surface of auditory and vestibular hair cells and of neuromast cells. These protrusions are supported by a bundle of cross-linked actin filaments (an actin cable), oriented such that the plus (barbed) ends are at the tip of the protrusion, capped by a tip complex which bridges to the plasma. Bundles of stereocilia act as mechanosensory organelles.

Identifier: GO:0032420
Parent terms: is a neuron projection; is a actin-based cell projection; part of stereocilium bundle
Child terms with annotated genes: stereocilium tip (20); stereocilium membrane (7); stereocilium shaft (2); stereocilium base (7)
Aspect: cellular component
Evidence codes: IBA biological aspect of ancestor; IDA direct assay; IEA electronic annotation; ISS sequence or structural similarity; TAS traceable author statement

Genes annotated directly (13):
- ADGRV1 (adhesion G protein-coupled receptor V1): is active in, IBA | located in, IEA
- ANKRD24 (ankyrin repeat domain 24): located in, IEA | part of, ISS; IEA
- CDH23 (cadherin related 23): located in, ISS PMID:12485990
- CIB2 (calcium and integrin binding family member 2): is active in, IBA | located in, IDA PMID:26173970; IDA PMID:26426422; IEA
- DOCK4 (dedicator of cytokinesis 4): located in, ISS PMID:16464467
- ESPN (espin): located in, IDA PMID:29572253; IEA
- GRXCR1 (glutaredoxin and cysteine rich domain containing 1): is active in, IBA | located in, ISS; IEA
- LOXHD1 (lipoxygenase homology PLAT domains 1): is active in, IBA | located in, ISS; IEA
- PCDH15 (protocadherin related 15): located in, IEA; ISS PMID:14570705
- PIEZO1 (piezo type mechanosensitive ion channel component 1 (Er blood group)): located in, ISS
- PIEZO2 (piezo type mechanosensitive ion channel component 2): located in, ISS
- TWF2 (twinfilin actin binding protein 2): located in, IEA; ISS PMID:19955359
- USH1C (USH1 protein network component harmonin): located in, TAS PMID:16464467; ISS

Genes annotated directly: located in, IEA (28):
MPP1, CALB1, PAFAH1B1, SLC4A7, IFT20, FSCN2, MYO3B, CLIC5, GRXCR2, CALB2, MYO3A, RDX, MYO15A, STRC, HOMER2, EPS8L2, ELMOD3, BBS2, FCHSD2, CDC14A, ATP8B1, PTPRQ, ESPNL, ADCY6, OSBPL2,
CLRN1, MORN4, NHERF1

Genes annotated directly: located in, ISS; IEA (13):
- EPS8 (EGFR pathway substrate 8, signaling adaptor)
- KPTN (kaptin, actin binding protein)
- MYO7A (myosin VIIA)
- PDZD7 (PDZ domain containing 7)
- PLS1 (plastin 1)
- RHOC (ras homolog family member C)
- RIPOR2 (RHO family interacting cell polarization regulator 2)
- STX4 (syntaxin 4)
- TMC1 (transmembrane channel like 1)
- TMC2 (transmembrane channel like 2)
- TPRN (taperin)
- TSPEAR (thrombospondin type laminin G domain and EAR repeats)
- WHRN (whirlin)

Further genes annotated to more specific terms (10):
USH2A LHFPL5 STRCP1 CEACAM16 CLRN2 PKHD1L1 TRIOBP PJVK MYO1C VEZT
